CYTARABINE
Homo sapiens, Harmonizome dataset DGIdb Drug Targets 2026

A pyrimidine nucleoside in which cytosine is attached to D-arabinofuranose via a beta-N(1)-glycosidic bond. (Chemical Entities of Biological Interest Ontology, CHEBI_28680)

Link: https://dgidb.org/results?searchType=drug&searchTerms=CYTARABINE
Set type: drug
Association: protein-drug associations by data aggregation and curation
Measurement: association by data aggregation

Genes (85):
- ARHGAP9 (Rho GTPase activating protein 9)
- NME4 (NME/NM23 nucleoside diphosphate kinase 4)
- MED12L (mediator complex subunit 12L)
- BRD10 (bromodomain containing 10)
- NT5C3A (5'-nucleotidase, cytosolic IIIA)
- CMPK1 (cytidine/uridine monophosphate kinase 1)
- MAGEA1 (MAGE family member A1)
- CTPS1 (CTP synthase 1)
- CDA (cytidine deaminase)
- RAD50 (RAD50 double strand break repair protein)
- SULT2B1 (sulfotransferase family 2B member 1)
- IKZF1 (IKAROS family zinc finger 1)
- NT5C2 (5'-nucleotidase, cytosolic II)
- CBR3 (carbonyl reductase 3)
- ATF5 (activating transcription factor 5)
- ADH1A (alcohol dehydrogenase 1A (class I), alpha polypeptide)
- GLI1 (GLI family zinc finger 1)
- IGHMBP2 (immunoglobulin mu DNA binding protein 2)
- PNPLA3 (patatin like domain 3, 1-acylglycerol-3-phosphate O-acyltransferase)
- SLC28A3 (solute carrier family 28 member 3)
- BMP7 (bone morphogenetic protein 7)
- DOK5 (docking protein 5)
- RRM2 (ribonucleotide reductase regulatory subunit M2)
- CPT1A (carnitine palmitoyltransferase 1A)
- TP73 (tumor protein p73)
- POLD3 (DNA polymerase delta 3, accessory subunit)
- POLD4 (DNA polymerase delta 4, accessory subunit)
- PRIM2 (DNA primase subunit 2)
- POLE3 (DNA polymerase epsilon 3, accessory subunit)
- POLE2 (DNA polymerase epsilon 2, accessory subunit)
- POLD2 (DNA polymerase delta 2, accessory subunit)
- WT1 (WT1 transcription factor)
- RRM2B (ribonucleotide reductase regulatory TP53 inducible subunit M2B)
- RRM1 (ribonucleotide reductase catalytic subunit M1)
- PRIM1 (DNA primase subunit 1)
- POLA2 (DNA polymerase alpha 2, accessory subunit)
- POLE (DNA polymerase epsilon, catalytic subunit)
- SLC22A12 (solute carrier family 22 member 12)
- XRCC1 (X-ray repair cross complementing 1)
- GATA3 (GATA binding protein 3)
- POLA1 (DNA polymerase alpha 1, catalytic subunit)
- TPMT (thiopurine S-methyltransferase)
- POLD1 (DNA polymerase delta 1, catalytic subunit)
- NQO2 (N-ribosyldihydronicotinamide:quinone dehydrogenase 2)
- ITGAV (integrin subunit alpha V)
- NQO1 (NAD(P)H quinone dehydrogenase 1)
- NCOA3 (nuclear receptor coactivator 3)
- SLC29A1 (solute carrier family 29 member 1 (Augustine blood group))
- ABCC3 (ATP binding cassette subfamily C member 3)
- IL10 (interleukin 10)
- CCND1 (cyclin D1)
- NOS3 (nitric oxide synthase 3)
- FLT3 (fms related receptor tyrosine kinase 3)
- CYP2E1 (cytochrome P450 family 2 subfamily E member 1)
- FCGR3B (Fc gamma receptor IIIb)
- UGT1A1 (UDP glucuronosyltransferase family 1 member A1)
- RUNX1 (RUNX family transcription factor 1)
- XIAP (X-linked inhibitor of apoptosis)
- NRG1 (neuregulin 1)
- HSPA4 (heat shock protein family A (Hsp70) member 4)
- TYMS (thymidylate synthetase)
- IL1B (interleukin 1 beta)
- FCGR3A (Fc gamma receptor IIIa)
- CSF2 (colony stimulating factor 2)
- SLCO1B1 (solute carrier organic anion transporter family member 1B1)
- IDH2 (isocitrate dehydrogenase (NADP(+)) 2)
- GSTP1 (glutathione S-transferase pi 1)
- BIRC5 (baculoviral IAP repeat containing 5)
- ABCC4 (ATP binding cassette subfamily C member 4 (PEL blood group))
- KMT2A (lysine methyltransferase 2A)
- P2RY12 (purinergic receptor P2Y12)
- NTRK1 (neurotrophic receptor tyrosine kinase 1)
- KIT (KIT proto-oncogene, receptor tyrosine kinase)
- ALK (ALK receptor tyrosine kinase)
- NRAS (NRAS proto-oncogene, GTPase)
- POLB (DNA polymerase beta)
- CYP2C9 (cytochrome P450 family 2 subfamily C member 9)
- TP53 (tumor protein p53)
- CYP2C19 (cytochrome P450 family 2 subfamily C member 19)
- VDR (vitamin D receptor)
- CYP1A2 (cytochrome P450 family 1 subfamily A member 2)
- CYP2D6 (cytochrome P450 family 2 subfamily D member 6 (gene/pseudogene))
- IDH1 (isocitrate dehydrogenase (NADP(+)) 1)
- CYP3A4 (cytochrome P450 family 3 subfamily A member 4)
- EHMT2 (euchromatic histone lysine methyltransferase 2)
